Organism: Homo sapiens
Source: Harmonizome dataset LINCS KinomeScan Kinase Inhibitor Targets
Set type: small molecule
Association: kinase-small molecule associations by percent inhibition of kinase by small molecule
Measurement: chemical bioactivity

Genes (27):
- CDK18 (cyclin dependent kinase 18)
- CDK3 (cyclin dependent kinase 3)
- CDK2 (cyclin dependent kinase 2)
- CDK16 (cyclin dependent kinase 16)
- CDK7 (cyclin dependent kinase 7)
- CDK15 (cyclin dependent kinase 15)
- TLK2 (tousled like kinase 2)
- CILK1 (ciliogenesis associated kinase 1)
- CDK17 (cyclin dependent kinase 17)
- TLK1 (tousled like kinase 1)
- MAPK15 (mitogen-activated protein kinase 15)
- CDKL5 (cyclin dependent kinase like 5)
- CDK5 (cyclin dependent kinase 5)
- MAPK7 (mitogen-activated protein kinase 7)
- GSK3A (glycogen synthase kinase 3 alpha)
- TAOK1 (TAO kinase 1)
- HIPK2 (homeodomain interacting protein kinase 2)
- TAOK3 (TAO kinase 3)
- CLK2 (CDC like kinase 2)
- HIPK3 (homeodomain interacting protein kinase 3)
- TAOK2 (TAO kinase 2)
- CLK4 (CDC like kinase 4)
- DYRK1B (dual specificity tyrosine phosphorylation regulated kinase 1B)
- PAK3 (p21 (RAC1) activated kinase 3)
- STK36 (serine/threonine kinase 36)
- STK25 (serine/threonine kinase 25)
- CDKL2 (cyclin dependent kinase like 2)

Gene set: Dinaciclib
